Structure: liver (part 7 of 12)
Species: Mus musculus
Database: Alliance of Genome Resources curated wild-type expression
Identifier: EMAPA:16846
Parent terms: is a organ; part of liver and biliary system
Child terms with annotated genes: hepatic duct intrahepatic part (1); liver parenchyma (84); liver lobe (445); liver vasculature (43); biliary ductule (1)
Aspect: anatomical structure

Genes expressed here, continued:
- Ly96: (TS28, northern) PMID:10891475
- Lyar: (TS16, RNA in situ) PMID:8491376
- Lyl1: (TS23, RNA in situ) PMID:21267068
- Lyn: (TS20, RNA in situ) PMID:7589891; (TS28, RT-PCR)
- Lypd1: (TS24, RT-PCR) PMID:36963497
- Lypla1: (TS28, knock-in reporter) PMID:24194600
- Lyve1 (lymphatic vessel endothelial hyaluronan receptor 1): (TS23, RNA in situ) PMID:21267068; (TS24, immunohistochemistry) PMID:27464987; 8 more
- Lyz1: (TS23, RNA in situ) PMID:21267068
- Lyz2: (TS17, RNA in situ) PMID:10381505; (TS26, northern) PMID:9611252
- Lztr1 (leucine-zipper-like transcriptional regulator, 1): (TS22, western) PMID:35904492
- M6pr: (TS25, RNA in situ) PMID:1319896; (TS19, RNA in situ) PMID:1319896; 2 more
- Macir: (TS28, knock-in reporter) PMID:24194600
- Macrod2: (TS28, western) PMID:30227424; (TS28, western) PMID:30619475; 2 more
- Macroh2a1: (TS22, RNA in situ) PMID:14681479; (TS28, western) PMID:25312643; 3 more
- Macroh2a2: (TS26, western) PMID:25312643
- Mad2l2: (TS28, northern) PMID:23463509; (TS28, western) PMID:23463509; 2 more
- Maf: (TS22, immunohistochemistry) PMID:19539733
- Maf1: (TS24, RNA in situ) PMID:15226823
- Mafa: (TS20, RNA in situ) PMID:14680841
- Mafb: (TS19, RT-PCR) PMID:19164599; (TS28, northern) PMID:9256349; 6 more
- Maff: (TS28, RT-PCR) PMID:10409670
- Mafg: (TS22, RNA in situ) PMID:14681479; (TS21, RT-PCR) PMID:11025215; 4 more
- Mafk: (TS21, RT-PCR) PMID:11025215; (TS22, northern) PMID:7706310; 7 more
- Mag: (TS28, RT-PCR)
- Magea10: (TS22, RT-PCR); (TS26, RT-PCR)
- Magea2: (TS17, RT-PCR); (TS26, RT-PCR); 1 more
- Magea4: (TS22, RT-PCR); (TS26, RT-PCR); 1 more
- Magea6 (MAGE family member A6): (TS26, RT-PCR); (TS17, RT-PCR); 1 more
- Magea8: (TS22, RT-PCR); (TS26, RT-PCR); 1 more
- Mageb1: (TS22, RT-PCR); (TS26, RT-PCR); 1 more
- Mageb16: (TS22, RT-PCR); (TS26, RT-PCR); 1 more
- Mageb18: (TS26, RT-PCR); (TS22, RT-PCR)
- Mageb3: (TS22, RT-PCR); (TS26, RT-PCR); 1 more
- Mageb4: (TS22, RT-PCR); (TS28, RT-PCR) PMID:37451217; 1 more
- Maged1: (TS17, RT-PCR); (TS20, RT-PCR) PMID:12204258; 10 more
- Maged2: (TS22, RT-PCR); (TS28, RT-PCR); 2 more
- Magee1: (TS22, RT-PCR); (TS17, RT-PCR); 2 more
- Magee2 (MAGE family member E2): (TS28, RT-PCR); (TS22, RT-PCR); 2 more
- Mageh1 (MAGE family member H1): (TS17, RT-PCR); (TS22, RNA in situ) PMID:14681479; 3 more
- Magel2 (MAGE family member L2): (TS28, RT-PCR); (TS17, RT-PCR); 2 more
- Magi1: (TS28, western) PMID:9395497; (TS28, northern) PMID:9395497
- Magi3: (TS28, RT-PCR) PMID:15652357
- Magoh: (TS28, RT-PCR) PMID:16009965
- Majin: (TS28, RT-PCR) PMID:34326397
- Malat1: (TS28, northern) PMID:17270048; (TS28, RT-PCR) PMID:28819115; 1 more
- Man1a: (TS25, RNA in situ) PMID:17121831; (TS22, RNA in situ) PMID:14681479; 2 more
- Man1a2: (TS22, RNA in situ) PMID:14681479; (TS28, northern) PMID:17121831; 1 more
- Man1c1: (TS28, northern) PMID:17121831
- Man2b1: (TS22, RNA in situ) PMID:14681479
- Manba: (TS22, RNA in situ) PMID:14681479
- Manf: (TS21, immunohistochemistry) PMID:18718866; (TS28, northern) PMID:18718866; 3 more
- Maob: (TS23, immunohistochemistry) PMID:12900932; (TS22, RNA in situ) PMID:14681479
- Map1lc3b: (TS26, immunohistochemistry) PMID:24591579
- Map2k1: (TS28, northern) PMID:9149902; (TS28, western) PMID:9149902; 2 more
- Map2k2: (TS22, northern) PMID:9149902; (TS28, western) PMID:9149902; 4 more
- Map2k3: (TS22, RNA in situ) PMID:14681479
- Map2k4: (TS28, northern) PMID:7997269; (TS19, RNA in situ) PMID:10095085; 6 more
- Map2k6: (TS28, RT-PCR)
- Map2k7: (TS17, RNA in situ) PMID:9405446; (TS22, RNA in situ) PMID:9876179; 4 more
- Map3k1: (TS28, RT-PCR)
- Map3k12: (TS18, immunohistochemistry) PMID:15749080
- Map3k2: (TS22, RNA in situ) PMID:14681479
- Map3k5: (TS22, RNA in situ) PMID:14681479; (TS28, northern) PMID:9367868; 1 more
- Map3k7: (TS21, immunohistochemistry) PMID:12711537; (TS23, immunohistochemistry) PMID:12711537; 2 more
- Map3k7cl: (TS22, RNA in situ) PMID:14681479
- Map4 (microtubule-associated protein 4): (TS28, northern) PMID:9626500
- Map4k1: (TS27, northern) PMID:9003777; (TS24, northern) PMID:9003777
- Map4k2: (TS28, RT-PCR)
- Map4k4 (mitogen-activated protein kinase kinase kinase kinase 4): (TS28, northern) PMID:9135144
- Map7: (TS28, western) PMID:9745708; (TS26, RNA in situ) PMID:9745708; 1 more
- Mapk1: (TS28, northern) PMID:14566055; (TS22, RNA in situ) PMID:14681479; 6 more
- Mapk14 (mitogen-activated protein kinase 14): (TS26, western) PMID:12015964; (TS22, western) PMID:11438667
- Mapk3: (TS28, RT-PCR); (TS20, western) PMID:36441774; 6 more
- Mapk6: (TS22, RNA in situ) PMID:14681479; (TS23, RNA in situ) PMID:21267068; 1 more
- Mapk7: (TS28, northern) PMID:12093914
- Mapk8: (TS22, western) PMID:11438667; (TS28, northern) PMID:10230788; 2 more
- Mapk8ip1: (TS28, northern) PMID:9235893
- Mapk8ip3: (TS28, northern) PMID:10629060; (TS28, western) PMID:10629060
- Mapk9 (mitogen-activated protein kinase 9): (TS28, northern) PMID:10230788
- Mapkapk2: (TS28, RT-PCR); (TS28, knock-in reporter)
- Mapre1 (microtubule-associated protein, RP/EB family, member 1): (TS28, RT-PCR)
- Marchf2: (TS23, RNA in situ) PMID:21267068; (TS28, RT-PCR) PMID:15112104
- Marchf3: (TS23, RNA in situ) PMID:21267068
- Marcks: (TS28, northern) PMID:8922669
- Marcksl1: (TS22, RNA in situ) PMID:14681479
- Mark3: (TS23, northern) PMID:8346215; (TS28, northern) PMID:8346215
- Mars1: (TS22, RNA in situ) PMID:14681479
- Mars2: (TS28, knock-in reporter) PMID:24194600
- Marveld1: (TS26, RT-PCR) PMID:28708243
- Mas1: (TS28, RNase protection) PMID:11798184; (TS27, RT-PCR) PMID:7894489
- Masp1: (TS24, RT-PCR) PMID:15950722; (TS25, RT-PCR) PMID:15950722; 3 more
- Masp2: (TS26, RT-PCR) PMID:15950722; (TS27, RT-PCR) PMID:15950722; 3 more
- Mast3 (microtubule associated serine/threonine kinase 3): (TS28, knock-in reporter) PMID:24194600
- Mastl (microtubule associated serine/threonine kinase-like): (TS23, RNA in situ) PMID:21267068
- Mat1a: (TS22, RT-PCR) PMID:18617288; (TS22, RT-PCR) PMID:18346930; 12 more
- Mat2a: (TS21, RT-PCR) PMID:34702858; (TS28, RT-PCR) PMID:30265288; 7 more
- Mat2b: (TS28, RT-PCR) PMID:30265288; (TS28, RT-PCR) PMID:34702858; 6 more
- Max: (TS27, RT-PCR) PMID:10229200
- Maz: (TS22, RNA in situ) PMID:29432158; (TS22, RNA in situ) PMID:14681479
- Mbd5: (TS28, RT-PCR) PMID:25001218; (TS25, RT-PCR) PMID:25001218; 2 more
- Mbnl1: (TS24, RT-PCR) PMID:20009516; (TS28, western) PMID:22846424; 1 more
- Mbnl2: (TS24, RNA in situ) PMID:15226823; (TS24, RT-PCR) PMID:20009516; 1 more
- Mbnl3: (TS28, northern) PMID:12915312
- Mboat2 (membrane bound O-acyltransferase domain containing 2): (TS22, RNA in situ) PMID:14681479
- Mboat7: (TS22, RNA in situ) PMID:14681479; (TS28, western) PMID:23097495
- Mbp: (TS19, RNA in situ) PMID:9736652; (TS21, RT-PCR) PMID:17431699; 2 more
- Mbtd1: (TS24, RNA in situ) PMID:15226823; (TS28, northern) PMID:21252303; 2 more
- Mbtps1: (TS28, RNA in situ) PMID:21518694
- Mbtps2 (membrane-bound transcription factor peptidase, site 2): (TS28, RT-PCR) PMID:19638226; (TS24, RT-PCR) PMID:19638226
- Mc1r: (TS25, RNA in situ) PMID:29316344; (TS21, RNA in situ) PMID:29316344
- Mcc: (TS28, western) PMID:22016184; (TS28, RT-PCR) PMID:22016184
- Mccc1 (methylcrotonoyl-Coenzyme A carboxylase 1 (alpha)): (TS22, RNA in situ) PMID:14681479
- Mcf2l: (TS28, northern) PMID:12799088
- Mcidas: (TS28, RT-PCR) PMID:26882546
- Mcl1: (TS28, RT-PCR); (TS21, western) PMID:18694996
- Mcm10 (minichromosome maintenance 10 replication initiation factor): (TS28, RT-PCR) PMID:21693137
- Mcm3: (TS28, western) PMID:29967292; (TS25, western) PMID:29967292
- Mcm3ap: (TS28, RT-PCR) PMID:12466854; (TS22, RNA in situ) PMID:12466854
- Mcm5: (TS22, RNA in situ) PMID:14681479; (TS28, northern) PMID:9601985; 1 more
- Mcm7: (TS22, RNA in situ) PMID:14681479; (TS28, RT-PCR)
- Mcm9: (TS28, RT-PCR) PMID:21987787
- Mcoln1: (TS28, northern) PMID:11897010
- Mcph1: (TS20, western) PMID:38605277
- Mcpt8: (TS23, RNA in situ) PMID:21267068
- Mcrs1: (TS28, knock-in reporter) PMID:24194600
- Mcts2: (TS20, RNA in situ) PMID:24063864; (TS20, RT-PCR) PMID:24063864; 3 more
- Mcu: (TS21, western) PMID:30158529; (TS27, western) PMID:30158529; 1 more
- Mcur1: (TS27, western) PMID:30158529; (TS21, western) PMID:30158529; 1 more
- Mdh1: (TS25, RT-PCR) PMID:27215380; (TS22, RNA in situ) PMID:14681479
- Mdh1b: (TS25, RT-PCR) PMID:27215380
- Mdh2: (TS25, RT-PCR) PMID:27215380; (TS22, RNA in situ) PMID:17626619; 1 more
- Mdk: (TS22, RNA in situ) PMID:14681479; (TS21, immunohistochemistry) PMID:7867507; 1 more
- Mdm2: (TS28, RT-PCR) PMID:8660994; (TS28, RT-PCR); 3 more
- Mdm4: (TS28, northern) PMID:8895579
- Mdp1: (TS28, knock-in reporter) PMID:24194600
- Me1: (TS28, RT-PCR) PMID:22154759; (TS27, RT-PCR) PMID:22154759; 3 more
- Me2: (TS22, RNA in situ) PMID:14681479
- Mea1: (TS28, RT-PCR)
- Meak7: (TS28, RT-PCR) PMID:26668325
- Mecom: (TS22, RNA in situ) PMID:14681479; (TS28, northern) PMID:1893871
- Mecp2 (methyl CpG binding protein 2): (TS28, western) PMID:11809720; (TS28, northern) PMID:15780747; 6 more
- Med1: (TS21, RNA in situ) PMID:9325263; (TS28, RT-PCR) PMID:22982455; 3 more
- Med11: (TS28, knock-in reporter) PMID:24194600
- Med13: (TS28, northern) PMID:12093747
- Med14: (TS22, RNA in situ) PMID:14681479
- Med15: (TS28, RT-PCR) PMID:14614146; (TS28, RT-PCR) PMID:39379383; 4 more
- Med24: (TS19, knock-in reporter) PMID:12093747; (TS28, northern) PMID:12093747
- Med28 (mediator complex subunit 28): (TS24, RNA in situ) PMID:15226823; (TS28, knock-in reporter) PMID:24194600
- Mef2b: (TS28, northern) PMID:9443808
- Mef2c: (TS19, RT-PCR) PMID:14697368; (TS22, RNA in situ) PMID:14681479; 3 more
- Meg3: (TS27, RT-PCR) PMID:19264764; (TS22, RNA in situ) PMID:9626496; 4 more
- Megf9: (TS28, northern) PMID:16981854
- Meioc: (TS21, RT-PCR) PMID:26742488
- Meis1: (TS28, northern) PMID:8950991; (TS20, knock-in reporter) PMID:25363539
- Meis2: (TS28, northern) PMID:8950991; (TS28, RT-PCR) PMID:9337137
- Meis3: (TS28, northern) PMID:8950991
- Melk: (TS22, RNA in situ) PMID:14681479
- Meltf: (TS28, RT-PCR) PMID:15716025
- Memo1: (TS22, RNA in situ) PMID:14681479; (TS22, RNA in situ) PMID:12466854; 1 more
- Men1: (TS28, northern) PMID:9824159; (TS28, northern) PMID:9893060; 3 more
- Meox2: (TS17, RNA in situ) PMID:20059953; (TS17, RNA in situ) PMID:24146773
- Mertk: (TS21, RT-PCR) PMID:7784083; (TS23, RT-PCR) PMID:7784083; 2 more
- Mesd: (TS28, northern) PMID:11247670
- Mest: (TS20, RNA in situ) PMID:7550314; (TS20, RNA in situ); 8 more
- Met: (TS28, western) PMID:12397180; (TS23, RT-PCR) PMID:12874218; 11 more
- Metrn: (TS28, northern) PMID:15085178; (TS28, northern) PMID:18059000
- Mettl14: (TS26, RT-PCR) PMID:35874829
- Mettl28: (TS28, knock-in reporter) PMID:24194600
- Mettl3: (TS26, RT-PCR) PMID:35874829
- Mfge8: (TS28, RT-PCR) PMID:15951990
- Mfng: (TS22, RNA in situ) PMID:14681479
- Mfsd11: (TS28, RT-PCR) PMID:27272503
- Mfsd2a: (TS28, knock-in reporter) PMID:24194600; (TS28, knock-in reporter) PMID:29764841
- Mgam: (TS22, RT-PCR) PMID:25857663
- Mgat2: (TS22, RNA in situ) PMID:14681479
- Mgl2: (TS28, RT-PCR) PMID:12016228
- Mgll: (TS22, RNA in situ) PMID:14681479
- Mgst1: (TS22, RNA in situ) PMID:14681479
- Mgst3 (microsomal glutathione S-transferase 3): (TS22, RNA in situ) PMID:14681479
- Mia2: (TS20, RNA in situ) PMID:15183315
- Mib1: (TS28, northern) PMID:16061358
- Mib2: (TS28, northern) PMID:15824097; (TS28, northern) PMID:17987667
- Micos13: (TS28, knock-in reporter) PMID:24194600
- Micu1: (TS27, western) PMID:30158529; (TS27, immunohistochemistry) PMID:30158529; 7 more
- Mid1: (TS28, RT-PCR) PMID:20181585; (TS28, RT-PCR) PMID:9342357
- Mid1ip1: (TS28, knock-in reporter) PMID:24194600
- Midn: (TS28, northern) PMID:10974535
- Mif: (TS20, immunohistochemistry) PMID:10473131; (TS21, immunohistochemistry) PMID:10473131; 3 more
- Mims2: (TS20, RNA in situ) PMID:30366982; (TS28, RT-PCR) PMID:30366982
- Minpp1: (TS20, RNA in situ) PMID:10938126; (TS22, RNA in situ) PMID:10938126; 3 more
- Mir106b: (TS28, RT-PCR) PMID:17597072
- Mir122: (TS28, RT-PCR) PMID:21088282; (TS27, northern) PMID:19185580; 15 more
- Mir124a-1: (TS28, RT-PCR) PMID:17462994
- Mir126a: (TS28, RT-PCR) PMID:24562769; (TS28, northern) PMID:18694565; 1 more
- Mir127: (TS22, northern) PMID:19185580; (TS26, RNA in situ) PMID:19185580; 9 more
- Mir128-1: (TS28, RT-PCR) PMID:29453456
- Mir128-2: (TS28, RT-PCR) PMID:29453456
- Mir130a: (TS28, northern) PMID:19582148
- Mir134: (TS27, RT-PCR) PMID:19264764
- Mir143 (microRNA 143): (TS21, northern) PMID:19185580; (TS24, northern) PMID:19185580; 6 more
- Mir144: (TS22, RT-PCR) PMID:37744176; (TS20, RT-PCR) PMID:37744176
- Mir151: (TS28, RT-PCR) PMID:17597072
- Mir154: (TS26, northern) PMID:37553261; (TS27, RT-PCR) PMID:19264764
- Mir16-1: (TS25, RT-PCR) PMID:18587395
- Mir16-2: (TS25, RT-PCR) PMID:18587395
- Mir17 (microRNA 17): (TS21, RT-PCR) PMID:21660949; (TS28, RT-PCR) PMID:21660949; 4 more
- Mir18: (TS27, RT-PCR) PMID:21660949; (TS19, RT-PCR) PMID:21660949; 4 more
- Mir181c: (TS28, RT-PCR) PMID:17597072
- Mir185: (TS28, RT-PCR) PMID:17597072
- Mir187: (TS23, RNA in situ) PMID:21267068
- Mir194-1 (microRNA 194-1): (TS28, RT-PCR) PMID:17597072
- Mir194-2: (TS28, RT-PCR) PMID:17597072
- Mir19a (microRNA 19a): (TS23, RT-PCR) PMID:21660949; (TS27, RT-PCR) PMID:21660949; 4 more
- Mir19b-1: (TS21, RT-PCR) PMID:21660949; (TS23, RT-PCR) PMID:21660949; 5 more
- Mir19b-2: (TS23, RT-PCR) PMID:21660949; (TS27, RT-PCR) PMID:21660949; 5 more
- Mir200a: (TS26, RNA in situ) PMID:19185580
- Mir205: (TS26, RT-PCR) PMID:24116130
- Mir205hg: (TS28, RT-PCR) PMID:30982661
- Mir20a: (TS19, RT-PCR) PMID:21660949; (TS20, RNA in situ) PMID:27471470; 5 more
- Mir211: (TS28, RT-PCR) PMID:17597072
- Mir214 (microRNA 214): (TS28, RT-PCR) PMID:20534588
- Mir218-1 (microRNA 218-1): (TS22, RT-PCR) PMID:19913497; (TS24, RT-PCR) PMID:19913497
- Mir218-2: (TS24, RT-PCR) PMID:19913497; (TS22, RT-PCR) PMID:19913497
- Mir219a-1: (TS28, RT-PCR) PMID:17597072
- Mir219a-2: (TS28, RT-PCR) PMID:17597072
- Mir223 (microRNA 223): (TS23, northern) PMID:19185580; (TS26, RNA in situ) PMID:19185580; 6 more
- Mir223hg: (TS28, RT-PCR) PMID:29716997
- Mir23a: (TS28, RT-PCR) PMID:22771720
- Mir25: (TS28, RT-PCR) PMID:17597072
- Mir26b: (TS28, RT-PCR) PMID:30982661
- Mir27b: (TS26, RNA in situ) PMID:19185580
- Mir291a: (TS23, RNA in situ) PMID:21267068
- Mir291b: (TS23, RNA in situ) PMID:21267068
- Mir3099: (TS28, RT-PCR) PMID:21466694
- Mir30a: (TS21, northern) PMID:19185580; (TS28, northern) PMID:19185580; 12 more
- Mir30b: (TS20, RT-PCR) PMID:19185580; (TS27, RT-PCR) PMID:19185580; 4 more
- Mir30c-1: (TS26, RT-PCR) PMID:19185580; (TS22, northern) PMID:19185580; 12 more
- Mir30c-2: (TS23, northern) PMID:19185580; (TS27, northern) PMID:19185580; 12 more
- Mir30d: (TS26, RT-PCR) PMID:19185580; (TS23, RT-PCR) PMID:19185580; 4 more
- Mir30e: (TS24, RT-PCR) PMID:19185580; (TS26, RT-PCR) PMID:19185580; 4 more
- Mir31: (TS28, RT-PCR) PMID:17597072
- Mir320: (TS28, RT-PCR) PMID:17597072
- Mir322: (TS26, RT-PCR) PMID:41213800; (TS22, RT-PCR) PMID:27512039; 1 more
- Mir323: (TS27, RT-PCR) PMID:19264764
- Mir329: (TS27, RT-PCR) PMID:19264764
- Mir335: (TS28, RT-PCR) PMID:17597072; (TS26, northern) PMID:37553261
- Mir337: (TS27, RT-PCR) PMID:19264764
- Mir344b: (TS28, RT-PCR) PMID:27034842
- Mir344c: (TS28, RT-PCR) PMID:27034842
- Mir365-1: (TS22, RT-PCR) PMID:37744176; (TS20, RT-PCR) PMID:37744176
- Mir365-2: (TS22, RT-PCR) PMID:37744176; (TS20, RT-PCR) PMID:37744176
- Mir370 (microRNA 370): (TS23, RT-PCR) PMID:23399934; (TS23, RNA in situ) PMID:23399934
- Mir375: (TS28, RT-PCR) PMID:20584986
- Mir376a: (TS27, RT-PCR) PMID:19264764
- Mir410: (TS24, northern) PMID:19185580; (TS22, northern) PMID:19185580; 6 more
- Mir449a: (TS28, RT-PCR) PMID:24982181
- Mir450b: (TS26, northern) PMID:37553261
- Mir451a: (TS20, RNA in situ) PMID:30578296; (TS24, RNA in situ) PMID:20513743
- Mir484: (TS22, RNA in situ) PMID:27378146
- Mir485: (TS26, northern) PMID:37553261
- Mir495: (TS22, RT-PCR) PMID:19913497; (TS24, RT-PCR) PMID:19913497
- Mir503: (TS26, RT-PCR) PMID:41213800; (TS26, northern) PMID:37553261; 1 more
- Mir503hg: (TS20, RT-PCR) PMID:36929003; (TS17, RT-PCR) PMID:36929003; 2 more
- Mir543: (TS26, northern) PMID:37553261
- Mir666: (TS20, RNA in situ) PMID:27471470
- Mir675 (microRNA 675): (TS25, RT-PCR) PMID:26801864; (TS28, RT-PCR) PMID:24532688; 6 more
- Mir696: (TS23, RNA in situ) PMID:21267068
- Mir7-1: (TS28, RT-PCR) PMID:17597072; (TS28, RT-PCR) PMID:30982661; 1 more
- Mir7-2: (TS28, northern) PMID:29887379; (TS28, RT-PCR) PMID:30982661; 1 more
- Mir9-1: (TS28, RT-PCR) PMID:17597072
- Mir9-2: (TS28, RT-PCR) PMID:17597072
- Mir9-2hg: (TS28, RT-PCR) PMID:29716997
- Mir9-3: (TS28, RT-PCR) PMID:17597072
- Mir92-1: (TS27, RT-PCR) PMID:21660949; (TS25, RT-PCR) PMID:21660949; 5 more
- Mir92-2: (TS28, RT-PCR) PMID:17597072
- Mirc35hg: (TS28, RT-PCR) PMID:28819115
- Mirc6: (TS28, RT-PCR) PMID:29337408
- Mirg: (TS23, RT-PCR) PMID:22033866; (TS23, RT-PCR) PMID:19264764; 7 more
- Mis18a (MIS18 kinetochore protein A): (TS28, RT-PCR) PMID:12466854; (TS22, RNA in situ) PMID:14681479
- Mitf: (TS28, RT-PCR); (TS28, RT-PCR) PMID:12652657
- Mki67: (TS28, RT-PCR) PMID:32023452; (TS21, RNA in situ) PMID:9196061; 25 more
- Mkln1: (TS22, RNA in situ) PMID:17049906; (TS20, RNA in situ) PMID:17049906
- Mknk1: (TS28, northern) PMID:9155017; (TS22, RNA in situ) PMID:14681479
- Mknk2: (TS28, northern) PMID:9155017
- Mkrn1: (TS17, RNA in situ) PMID:22260730; (TS28, northern) PMID:10843807; 2 more
- Mks1: (TS23, RNA in situ) PMID:16415886
- Mlf1: (TS28, western) PMID:15116101
- Mlkl: (TS28, western) PMID:31519886
- Mllt10: (TS19, RNA in situ) PMID:20059953
- Mllt11 (myeloid/lymphoid or mixed-lineage leukemia; translocated to, 11): (TS22, northern) PMID:19633199
- Mllt3: (TS28, RT-PCR) PMID:11439343
- Mllt6: (TS28, northern) PMID:12438746; (TS28, RT-PCR) PMID:21170927
- Mlph: (TS28, northern) PMID:11504925; (TS28, RT-PCR) PMID:12221080
- Mlx: (TS28, knock-in reporter) PMID:24194600
- Mlxipl: (TS20, RNA in situ) PMID:11230181; (TS22, RNA in situ) PMID:14681479; 1 more
- Mlycd (malonyl-CoA decarboxylase): (TS28, RT-PCR) PMID:17210641
- Mmaa: (TS20, RNA in situ) PMID:23022071; (TS19, RNA in situ) PMID:23022071
- Mmab: (TS20, RNA in situ) PMID:23022071; (TS19, RNA in situ) PMID:23022071
- Mmachc: (TS28, RT-PCR) PMID:34702858; (TS21, RT-PCR) PMID:34702858; 5 more
- Mmadhc: (TS28, RT-PCR) PMID:34702858; (TS23, RT-PCR) PMID:34702858; 5 more
- Mmd: (TS28, RT-PCR) PMID:18769639
- Mmd2: (TS28, RT-PCR) PMID:12617826; (TS28, RT-PCR) PMID:18769639; 1 more
- Mme: (TS28, RT-PCR)
- Mmp13: (TS22, RT-PCR) PMID:15536133
- Mmp14: (TS27, northern) PMID:9648071; (TS20, RNA in situ) PMID:9325265
- Mmp15: (TS22, RNA in situ) PMID:14681479
- Mmp17: (TS28, knock-in reporter)
- Mmp19: (TS28, northern) PMID:11092553
- Mmp2: (TS28, northern) PMID:1373140; (TS22, RT-PCR) PMID:15536133; 1 more
- Mmp21 (matrix metallopeptidase 21): (TS28, RT-PCR) PMID:12617721; (TS28, RT-PCR) PMID:14691307
- Mmp3: (TS22, RT-PCR) PMID:15536133
- Mmp7: (TS27, RNA in situ) PMID:7579699; (TS28, RT-PCR) PMID:7579699; 1 more
- Mmp8: (TS26, northern) PMID:9611252
- Mmp9: (TS26, RT-PCR) PMID:35159350; (TS22, RT-PCR) PMID:35159350; 8 more
- Mmrn1: (TS28, RT-PCR) PMID:14996434; (TS17, RNA in situ) PMID:14996434; 2 more
- Mmrn2: (TS27, RT-PCR) PMID:14996434; (TS28, RT-PCR) PMID:14996434
- Mms19: (TS24, RNA in situ) PMID:15226823
- Mmut (methylmalonyl-Coenzyme A mutase): (TS19, RNA in situ) PMID:23022071; (TS20, RNA in situ) PMID:23022071
- Mnat1: (TS28, RT-PCR)
- Mns1: (TS28, RT-PCR)
- Mnt: (TS24, RNA in situ) PMID:15226823; (TS19, RNA in situ) PMID:20059953
- Mocs2: (TS28, RT-PCR) PMID:27138983; (TS28, knock-in reporter) PMID:27138983; 1 more
- Mogat2: (TS22, RNA in situ) PMID:14681479; (TS26, RT-PCR) PMID:25535286
- Mogs: (TS28, knock-in reporter) PMID:24194600; (TS22, RNA in situ) PMID:14681479
- Mok: (TS28, northern)
- Morc3: (TS28, RT-PCR) PMID:12466854; (TS22, RNA in situ) PMID:12466854
- Morf4l1: (TS26, western) PMID:15798182; (TS24, western) PMID:15798182
- Morf4l2: (TS28, northern) PMID:15923606
- Mosmo: (TS21, RNA in situ) PMID:34486668
- Mpc1: (TS28, western) PMID:27176894; (TS28, western) PMID:27215380; 5 more
- Mpc2 (mitochondrial pyruvate carrier 2): (TS28, western) PMID:27215380; (TS28, RT-PCR) PMID:27215380; 4 more
- Mpg: (TS28, northern) PMID:11062720; (TS28, northern) PMID:8838797; 4 more
- Mpl: (TS23, northern) PMID:7862460; (TS17, RNA in situ) PMID:17634189; 18 more
- Mpo: (TS22, RNA in situ) PMID:14681479; (TS26, northern) PMID:9611252; 3 more
- Mpp1: (TS22, RNA in situ) PMID:17584769; (TS20, RNA in situ) PMID:17584769; 1 more
- Mpzl1 (myelin protein zero-like 1): (TS28, RT-PCR) PMID:17440960; (TS20, immunohistochemistry) PMID:17440960; 1 more
- Mpzl2: (TS22, RT-PCR) PMID:9585423; (TS28, RT-PCR) PMID:29982980; 3 more
- Mras: (TS28, northern) PMID:16980617; (TS22, western) PMID:35904492
- Mrc1: (TS19, RNA in situ) PMID:10381505; (TS25, immunohistochemistry) PMID:9560474; 1 more
- Mreg: (TS28, northern) PMID:15550542
- Mrfap1: (TS28, northern) PMID:15367658
- Mrm3: (TS28, knock-in reporter) PMID:24194600; (TS23, RNA in situ) PMID:21267068
- Mrpl1: (TS28, RT-PCR) PMID:32987154
- Mrpl10: (TS28, RT-PCR) PMID:32987154
- Mrpl11: (TS28, RT-PCR) PMID:32987154
- Mrpl12: (TS28, RT-PCR) PMID:32987154
- Mrpl13: (TS28, RT-PCR) PMID:32987154
- Mrpl14: (TS28, RT-PCR) PMID:32987154
- Mrpl15: (TS28, RT-PCR) PMID:32987154
- Mrpl16: (TS28, RT-PCR) PMID:32987154
- Mrpl17: (TS23, RNA in situ) PMID:21267068; (TS28, RT-PCR) PMID:32987154; 1 more
- Mrpl18: (TS28, RT-PCR) PMID:32987154; (TS28, knock-in reporter) PMID:24194600
- Mrpl19: (TS28, RT-PCR) PMID:32987154
- Mrpl2: (TS28, RT-PCR) PMID:32987154
- Mrpl20: (TS23, RNA in situ) PMID:21267068; (TS28, RT-PCR) PMID:32987154
- Mrpl21: (TS28, RT-PCR) PMID:32987154
- Mrpl22: (TS28, knock-in reporter) PMID:24194600; (TS28, RT-PCR) PMID:32987154; 1 more
- Mrpl23: (TS20, RNA in situ) PMID:9344651; (TS27, northern) PMID:9344651; 6 more
- Mrpl24: (TS28, RT-PCR) PMID:32987154
- Mrpl27: (TS28, RT-PCR) PMID:32987154
- Mrpl28: (TS28, RT-PCR) PMID:32987154
- Mrpl3: (TS28, RT-PCR) PMID:32376682; (TS28, RT-PCR) PMID:32987154
- Mrpl30: (TS28, RT-PCR) PMID:32987154
- Mrpl32: (TS28, RT-PCR) PMID:32987154
- Mrpl33: (TS28, RT-PCR) PMID:32987154
- Mrpl34: (TS28, RT-PCR) PMID:32987154
- Mrpl35: (TS28, RT-PCR) PMID:32987154
- Mrpl36: (TS28, RT-PCR) PMID:32987154
- Mrpl37: (TS28, RT-PCR) PMID:32987154
- Mrpl38: (TS28, RT-PCR) PMID:32987154
- Mrpl39: (TS28, RT-PCR) PMID:12466854; (TS28, RT-PCR) PMID:32987154
- Mrpl4: (TS28, RT-PCR) PMID:32987154
- Mrpl40: (TS28, RT-PCR) PMID:14614146; (TS28, RT-PCR) PMID:32987154
- Mrpl41: (TS28, RT-PCR) PMID:32987154
- Mrpl42: (TS28, RT-PCR) PMID:32987154
- Mrpl43: (TS28, RT-PCR) PMID:32987154
- Mrpl44: (TS28, RT-PCR) PMID:32376682; (TS28, RT-PCR) PMID:32987154
- Mrpl45: (TS28, RT-PCR) PMID:32987154
- Mrpl46: (TS28, RT-PCR) PMID:32987154
- Mrpl47: (TS28, RT-PCR) PMID:32987154; (TS28, knock-in reporter) PMID:24194600
- Mrpl48 (mitochondrial ribosomal protein L48): (TS28, RT-PCR) PMID:32987154
- Mrpl49: (TS28, RT-PCR) PMID:32987154
- Mrpl50: (TS28, RT-PCR) PMID:32987154
- Mrpl51: (TS28, RT-PCR) PMID:32987154; (TS28, knock-in reporter) PMID:24194600
- Mrpl52: (TS28, RT-PCR) PMID:32987154
- Mrpl53: (TS28, RT-PCR) PMID:32987154
- Mrpl54: (TS28, RT-PCR) PMID:32987154
- Mrpl55: (TS28, RT-PCR) PMID:32987154
- Mrpl57: (TS28, RT-PCR) PMID:32987154
- Mrpl58: (TS28, RT-PCR) PMID:32987154
- Mrpl9: (TS28, RT-PCR) PMID:32987154
- Mrps10: (TS28, RT-PCR) PMID:32987154
- Mrps11: (TS28, RT-PCR) PMID:32987154
- Mrps12: (TS28, RT-PCR) PMID:32987154
- Mrps14 (mitochondrial ribosomal protein S14): (TS28, RT-PCR) PMID:32987154
- Mrps15: (TS28, RT-PCR) PMID:32987154
- Mrps16: (TS28, RT-PCR) PMID:32987154
- Mrps17: (TS28, RT-PCR) PMID:32987154
- Mrps18a: (TS28, RT-PCR) PMID:32987154
- Mrps18b: (TS28, RT-PCR) PMID:32987154
- Mrps18c (mitochondrial ribosomal protein S18C): (TS28, RT-PCR) PMID:32376682; (TS28, RT-PCR) PMID:32987154; 1 more
- Mrps2: (TS28, RT-PCR) PMID:32987154
- Mrps21: (TS28, RT-PCR) PMID:32987154
- Mrps22: (TS28, RT-PCR) PMID:32376682; (TS28, RT-PCR) PMID:32987154
- Mrps23: (TS28, RT-PCR) PMID:32987154
- Mrps24: (TS28, RT-PCR) PMID:32987154
- Mrps25 (mitochondrial ribosomal protein S25): (TS28, knock-in reporter) PMID:24194600; (TS28, RT-PCR) PMID:32987154
- Mrps26: (TS28, RT-PCR) PMID:32987154
- Mrps27 (mitochondrial ribosomal protein S27): (TS23, RNA in situ) PMID:21267068; (TS28, RT-PCR) PMID:32987154
- Mrps28: (TS28, RT-PCR) PMID:32987154
- Mrps30: (TS28, RT-PCR) PMID:32987154
- Mrps31: (TS23, RNA in situ) PMID:21267068; (TS19, RNA in situ) PMID:20059953; 1 more
- Mrps33: (TS28, northern) PMID:10217254; (TS28, RT-PCR) PMID:32987154
- Mrps34: (TS28, RT-PCR) PMID:32987154
- Mrps35: (TS28, RT-PCR) PMID:32987154
- Mrps5: (TS28, RT-PCR) PMID:32987154
- Mrps6: (TS28, RT-PCR) PMID:12466854; (TS28, RT-PCR) PMID:32987154
- Mrps7: (TS28, RT-PCR) PMID:32987154
- Mrps9: (TS28, RT-PCR) PMID:32987154
- Mrtfa (myocardin related transcription factor A): (TS28, northern) PMID:12397177; (TS23, RT-PCR) PMID:17183527
- Mrtfb: (TS28, northern) PMID:12397177; (TS22, knock-in reporter) PMID:17183527; 3 more
- Ms4a1: (TS28, RT-PCR)
- Ms4a3: (TS22, immunohistochemistry) PMID:15704002; (TS23, RNA in situ) PMID:21267068
- Msc (musculin): (TS28, RNase protection) PMID:9767165; (TS22, RNase protection) PMID:9767165
- Msh2: (TS27, northern) PMID:8812455
- Msh5 (mutS homolog 5): (TS28, RT-PCR) PMID:10556423
- Msh6: (TS27, northern) PMID:8812455
- Msi2: (TS28, northern) PMID:11588182
- Msln: (TS28, northern) PMID:10733593
- Msmo1: (TS22, RNA in situ) PMID:14681479
- Msr1: (TS17, RNA in situ) PMID:10381505; (TS19, RNA in situ) PMID:10381505; 1 more
- Mst1: (TS28, RNA in situ) PMID:8340069; (TS23, RNA in situ) PMID:21267068; 3 more
- Mst1r: (TS24, RNase protection) PMID:8545120; (TS21, RNase protection) PMID:8545120; 3 more
- Msto1: (TS22, RNA in situ) PMID:14681479
- mt-Atp6: (TS22, RNA in situ) PMID:14681479
- mt-Atp8: (TS28, western) PMID:9500544
- mt-Co1: (TS27, western) PMID:11585841; (TS27, western) PMID:11583975; 6 more
- mt-Co2: (TS28, western) PMID:9500544
- mt-Co3: (TS22, RNA in situ) PMID:14681479
- mt-Nd3: (TS28, RT-PCR)
- mt-Nd5: (TS28, northern) PMID:9500544
- Mt1: (TS21, northern) PMID:8720110; (TS23, northern) PMID:8720110; 3 more
- Mt3: (TS28, northern) PMID:8720110
- Mt4: (TS28, northern) PMID:8720110
- Mta2: (TS24, RNA in situ) PMID:15226823
- Mtap: (TS22, RNA in situ) PMID:14681479
- Mtch2: (TS28, western) PMID:20436477
- Mtcp1 (mature T cell proliferation 1): (TS28, RT-PCR) PMID:9285687; (TS28, RT-PCR); 1 more
- Mtdh: (TS20, immunohistochemistry) PMID:20736086; (TS24, immunohistochemistry) PMID:20736086; 2 more
- Mterf4 (mitochondrial transcription termination factor 4): (TS20, RT-PCR) PMID:22214595; (TS26, RT-PCR) PMID:22214595; 2 more
- Mtf2: (TS28, northern) PMID:17266133
- Mtfr2: (TS28, RT-PCR) PMID:20568109; (TS23, RT-PCR) PMID:20568109
- Mthfd1: (TS28, RT-PCR) PMID:24733394; (TS28, RT-PCR) PMID:17937387; 7 more
- Mthfd1l: (TS25, RT-PCR) PMID:34702858; (TS27, RT-PCR) PMID:34702858; 6 more
- Mthfd2: (TS28, RT-PCR) PMID:24733394; (TS28, RT-PCR) PMID:34702858; 6 more
- Mthfd2l: (TS28, RT-PCR) PMID:24733394
- Mthfr: (TS21, RT-PCR) PMID:34702858; (TS18, RT-PCR) PMID:34702858; 6 more
- Mthfs (5, 10-methenyltetrahydrofolate synthetase): (TS22, RNA in situ) PMID:14681479; (TS28, RT-PCR) PMID:17937387
- Mthfsl: (TS22, RNA in situ) PMID:14681479
- Mtmr1: (TS28, knock-in reporter); (TS21, RT-PCR) PMID:12217958; 3 more
- Mtmr2: (TS28, knock-in reporter); (TS28, RT-PCR) PMID:11867209; 1 more
- Mtmr3: (TS22, RNA in situ) PMID:14681479; (TS23, RNA in situ) PMID:21267068; 1 more
- Mtnr1a (melatonin receptor 1A): (TS28, RT-PCR)
- Mtor: (TS25, western) PMID:27215380; (TS20, western) PMID:26166573
- Mtpn: (TS22, RNA in situ) PMID:14681479
- Mtr: (TS27, RT-PCR) PMID:34702858; (TS21, RT-PCR) PMID:34702858; 7 more
- Mtrr: (TS21, RT-PCR) PMID:34702858; (TS28, RT-PCR) PMID:34702858; 7 more
- Mtss1: (TS28, RT-PCR) PMID:21406566; (TS20, RNA in situ) PMID:12482861; 3 more
- Mtss2: (TS28, RNA in situ) PMID:18413296; (TS28, northern) PMID:18413296
- Mttp: (TS21, RNase protection) PMID:10553000; (TS26, RT-PCR) PMID:10553000; 14 more
- Mtus1: (TS19, RT-PCR) PMID:24288149; (TS22, RT-PCR) PMID:24288149; 2 more
- Mug1: (TS28, northern) PMID:7544347; (TS28, northern) PMID:7595098; 1 more
- Mup10: (TS28, RT-PCR) PMID:28258223; (TS27, RT-PCR) PMID:28258223; 1 more
- Mup19: (TS25, RT-PCR) PMID:28258223; (TS28, RT-PCR) PMID:28258223; 1 more
- Mup20 (major urinary protein 20): (TS27, RT-PCR) PMID:28258223; (TS28, RT-PCR) PMID:28258223; 1 more
- Mup3: (TS25, RT-PCR) PMID:28258223; (TS27, RT-PCR) PMID:28258223; 1 more
- Mup7: (TS25, RT-PCR) PMID:28258223; (TS27, RT-PCR) PMID:28258223; 1 more
- Mvk: (TS22, RNA in situ) PMID:14681479
- Mx1: (TS28, RT-PCR) PMID:12466854
- Mx2: (TS28, RT-PCR) PMID:12466854
- Mxd1: (TS20, RNA in situ) PMID:7896882; (TS28, northern) PMID:7896882; 3 more
- Mxd4: (TS28, RNA in situ) PMID:9519870
- Mxi1: (TS28, RT-PCR) PMID:15467743; (TS27, RNase protection) PMID:15467743; 1 more
- Myadm: (TS28, northern) PMID:10733104
- Myb: (TS20, northern) PMID:9766450; (TS20, RT-PCR) PMID:25870109; 10 more
- Mybbp1a: (TS22, RNA in situ) PMID:14681479; (TS23, RNA in situ) PMID:21267068
- Mybl1: (TS28, northern) PMID:7813437
- Mybl2: (TS28, knock-in reporter) PMID:24194600; (TS23, RNA in situ) PMID:8808690; 1 more
- Mybpc3 (myosin binding protein C, cardiac): (TS22, RNA in situ) PMID:14681479
- Myc: (TS28, western) PMID:25117712; (TS20, RNA in situ) PMID:2911736; 10 more
- Mycl: (TS23, RNA in situ) PMID:8657155
- Mycn: (TS19, knock-in reporter) PMID:24397388; (TS27, northern) PMID:8657155; 1 more
- Myef2: (TS23, RNA in situ) PMID:21267068
- Myg1: (TS28, RT-PCR) PMID:19014353
- Myh10: (TS28, western) PMID:14594953
- Myh11: (TS23, RT-PCR) PMID:17183527; (TS28, RT-PCR) PMID:16537907; 1 more
